# Hoxb8 (homeobox B8)

Organism: Mus musculus
Source: TFLink, small-scale evidence

Targets (3):
- Acta2 (actin alpha 2, smooth muscle, aorta): inferred by curator [TRRUST]; PMID 15886193, 29087512
- Mylk (myosin, light polypeptide kinase): inferred by curator [TRRUST]; PMID 15886193, 29087512
- Tagln (transgelin): inferred by curator [TRRUST]; PMID 15886193, 29087512
